Gene list: MP_ABNORMAL_PLATELET_ALPHA_GRANULE_NUMBER
Species: Mus musculus
Database: MSigDB 2026.2.Mm, Mammalian Phenotype Ontology
Description: altered number of the most abundant secretory organelle found in blood platelets, and which store adhesive molecules such as von Willebrand factor and fibrinogen, growth factors and inflammatory and angiogenic mediators, which play crucial roles in inflammatory responses and tumor genesis
Exact source: MP:0020429

Members (5):
- Nbeal2 (neurobeachin-like 2)
- Zfp385a (zinc finger protein 385A)
- Zfpm1 (zinc finger protein, multitype 1)
- Agbl4 (ATP/GTP binding protein-like 4)
- Pik3c2a (phosphatidylinositol-4-phosphate 3-kinase catalytic subunit type 2 alpha)
